Organism: Homo sapiens
Source: Enrichr library PFOCR Pathways 2023
Set type: genes read from a pathway figure of a published paper
Resource: https://pfocr.wikipathways.org/

Genes (22):
BRAF CRTC2 CRTC3 ENO1 ENO1B FOXO1 G6PC1 G6PD G6PDX GAPDH GAPDH-PS15 HDAC10 HDAC4 HIF1A LDHA MAK MTOR MYC RHEB SIK2 TSC1 TSC2

Gene set: PMC7753952 F1
Study: PMC7753952
